GO term: snoRNA binding
Species: Danio rerio
Database: Gene Ontology annotations
Description: Binding to a small nucleolar RNA.
Identifier: GO:0030515
Parent terms: is a RNA binding
Child terms with annotated genes: U3 snoRNA binding (4); box H/ACA snoRNA binding (2)
Aspect: molecular function
Evidence codes: IBA biological aspect of ancestor; IEA electronic annotation; ISS sequence or structural similarity

Genes annotated directly (4):
- heatr1 (HEAT repeat containing 1): enables, IBA
- nop10 (NOP10 ribonucleoprotein homolog (yeast)): enables, IEA
- imp3 (IMP U3 small nucleolar ribonucleoprotein 3): enables, IBA
- sde2 (SDE2 telomere maintenance homolog (S. pombe)): enables, ISS; IBA

Further genes annotated to more specific terms (6):
rrp9, utp25, gar1, nhp2, fbxw11a, pdcd11
